# cadmium ion transmembrane transport

Organism: Escherichia coli K-12
Source: Gene Ontology annotations
Aspect: biological process
Evidence codes: IDA direct assay; IEA electronic annotation

A process in which a cadmium ion is transported from one side of a membrane to the other by means of some agent such as a transporter or pore.

Genes annotated directly (3):
- mntH (Mn(2(+)):H(+) symporter): involved in, IEA
- fieF (Zn(2(+))/Fe(2(+))/Cd(2(+)) exporter): involved in, IDA PMID:16049012; IEA
- zntA (Zn(2(+))/Cd(2(+))/Pb(2(+)) exporting P-type ATPase): acts upstream of or within, IDA PMID:9405611

Identifier: GO:0070574
Synonyms: cadmium ion membrane transport; transmembrane cadmium transport
Parent terms: is a cadmium ion transport; is a monoatomic cation transmembrane transport
